DisGeNET Gene-Disease Associations
Organism: Homo sapiens
Source: Harmonizome
Gene-disease associations sourced from curated repositories, GWAS catalogues, animal models and the scientific literature

## Radioulnar Synostosis With Amegakaryocytic Thrombocytopenia
Genes: CCR7, HOXA11, MECOM

## Fetal Nutrition Disorders
Genes: MAOA

## Atypical Cystic Fibrosis
Genes: CFTR

## Cervicogenic Headache
Genes: CDA, NPPA, SOST

## Relief Drinking
Genes: SLC6A4

## Mesenteric Infarction
Genes: F2

## Gait Disorders, Neurologic
Genes: L1CAM, MSL3, SOD1, TTC19

## Congenital Absence Of Tibia
Genes: EXT1, GLI2, GLI3, PITX1, SHH, UCN2

## Endometrial Small Cell Carcinoma
Genes: KIT, PDGFRA

## Cutaneous Nocardiosis
Genes: HSPD1

## Uniparental Disomy, Paternal, Chromosome 14
Genes: DIO3, DLK1, RTL1, UROD, WDR20

## Recurrent Infections Of The Middle Ear
Genes: EYA4

## Compulsive Personality Disorder
Genes: CDH2

## Congenital Rubella Syndrome
Genes: CD40LG, GAD2, MRC1

## Ring Dermoid Of Cornea
Genes: PITX2, SNRPD1

## Satyr Ear
Genes: SALL1

## Chronic Cystitis
Genes: AHNAK2, CXCL11, PIEZO1, PTGS2, TGFB1, TNF

## Necrotising Myositis
Genes: GALNS, GAST, HMGCR, PAGR1

## Schwannomatosis, Plexiform
Genes: AXL, EED, NF1, SUZ12, WT1

## Bilateral Optic Neuritis
Genes: AQP4, MOG

## Sickle Beta 0 Thalassemia
Genes: HBB

## Weber-Cockayne Syndrome
Genes: GALK1, ITGB4, KRT14, KRT5

## Secondary Antibody Deficiency
Genes: DHX40, PADI4

## Atopic Ige-Mediated Allergic Disorder
Genes: ADGRV1, ADRB2, IL4

## Lenticonus
A conical projection of the anterior or posterior surface of the lens, occurring as a developmental anomaly. (Human Phenotype Ontology, HP_0001142)
Genes: COL4A3, COL4A5, PRPH2, RDH5, RHO, RLBP1

## Central Odontogenic Fibroma
Genes: AKT1, MTOR

## Primary Seminoma
Genes: TDRD1

## Coccidiosis
A parasitic protozoa infectious disease that occurs in the intestinal tract of animals and humans caused by Coccidia protozoa. Immunocompromised persons are at greater risk of developing the infection. (Human Disease Ontology, DOID_2113)
Genes: AHR, EPRS1, HSPA4, PARS2

## Anti-Plasmin Deficiency, Congenital
Genes: SERPINF2

## Gallbladder Squamous Cell Carcinoma
Genes: CD109, FGF3, INTS2

